Organism: Homo sapiens
Source: LncTarD

Positively regulated targets (2):
- HOXC6 (homeobox C6): Cervical cancer, ceRNA(miR-361-3p);interact with protein, cell growth(+);cell migration(+);tumorigenesis(+); PMID 32515533
- MELK (maternal embryonic leucine zipper kinase): Non-small cell lung cancer, ceRNA(miR-27a-5p), prognosis;cell proliferation(+);cell migration(+);cell invasion(+);epithelial to mesenchymal transition(+); PMID 33931086

Regulator (lncRNA or gene): BBOX1-AS1 (BBOX1 antisense RNA 1)
